# cervix development

Organism: Canis lupus familiaris
Source: Gene Ontology annotations
Aspect: biological process
Evidence codes: IEA electronic annotation

The reproductive developmental process whose specific outcome is the progression of the cervix over time, from its formation to the mature structure.

Genes annotated directly (1):
- LHX1 (LIM homeobox 1): involved in, IEA

Identifier: GO:0060067
Parent terms: is a reproductive structure development; is a animal gross anatomical part developmental process
